GO term: response to amphetamine
Species: Gallus gallus
Database: Gene Ontology annotations
Description: Any process that results in a change in state or activity of a cell or an organism (in terms of movement, secretion, enzyme production, gene expression, etc.) as a result of an amphetamine stimulus. Amphetamines consist of a group of compounds related to alpha-methylphenethylamine.
Identifier: GO:0001975
Parent terms: is a response to amine
Aspect: biological process
Evidence codes: IEA electronic annotation

Genes annotated directly (1):
- SLC1A1 (solute carrier family 1 member 1): involved in, IEA
